Organism: Homo sapiens
Source: Enrichr library lncHUB lncRNA Co-Expression
Set type: genes whose expression correlates most with the named gene across public RNA-seq samples
Resource: https://amp.pharm.mssm.edu/lnchub/

Genes (100):
NRIP2, CALCRL, FZD4, F2RL3, COL4A1, FAM110D, EGLN3, ADCY4, INSR, GPR4, RAMP2, GJA4, FBXL5, HECW2, CDK18, ASPA, POFUT4, CD34, BCL6B, PEAR1, DIPK2B, GIMAP6, LRRC70, GIMAP5, MMRN2,
PLVAP, ACAD11, GIMAP7, ZNF395, ZNF366, ANGPTL4, FLT1, MYCT1, KDR, TNS2, CD93, CYYR1, EXOC3L1, CDH5, PECAM1, NOTCH4, TM4SF18, DLL4, SPRY1, ADGRL4, PLIN2, CCM2L, USHBP1, TMEM37, EXOC3L2,
TLR3, SNRK, LDB2, ARHGEF15, TMEM88, ENG, ETS1, CLEC14A, ENPP3, LRRC32, DYSF, FBXO16, ESAM, GRB10, ITGA1, TIE1, GIMAP8, SCARF1, NRP1, BTNL9, STARD8, ENPEP, FLT4, GIMAP4, ROBO4,
LHFPL6, HEYL, COXFA4L2, SLC6A3, RGS5, VWF, GIMAP1-GIMAP5, ANGPT2, SH2D3C, TMEM204, IGFBP7, PCDH12, SLC28A1, ENPP2, NPHP3-ACAD11, ECSCR, APOLD1, SLC6A13, S1PR1, PDGFD, SEMA5B, FHL5, EMCN, ESM1, COL23A1

Set: LINC00989
